Organism: Canis lupus familiaris
Source: Gene Ontology annotations
Aspect: cellular component
Evidence codes: IEA electronic annotation

Genes annotated directly (1):
- ENG (endoglin): located in, IEA

GO term: endothelial microparticle
A blood microparticle that is derived from, and contains membrane receptors as well as other proteins characteristic of, an endothelial cell.
Identifier: GO:0072563
Parent terms: is a blood microparticle
